# HSFX2 (heat shock transcription factor family, X-linked 2)

Organism: Homo sapiens
Source: ChEA3, ARCHS4 co-expression library
Content: the 300 genes whose expression follows the factor's most closely across public RNA-seq samples

Co-expressed genes (300):
SPANXN1, ZDHHC20P2, FTH1P26, SPATA31D1, SPATA31A3, SPATA31D3, SPATA31C2, FAM187B2P, MTATP6P11, AKAP4, SPATA31A1, BCL9P1, TRIM42, GARIN5B, SPATA31F1, KIF2B, PPBPP1, PRR30, RPL17P35, SPATA31D5P, SPATA31A5, TBC1D28, CABS1, TXNDC2, GTF2IP12,
MTCO3P11, FAM187B, SNRPGP20, FLCN, GOLGA6B, DUSP21, TBC1D3F, SPATA31C1, SPATA31F2P, RNASEH1P2, HMGB1P47, SPATA3, TBC1D3P1, LRRC37A6P, UBQLNL, TBC1D3G, PRM2, ACSBG2, VN1R32P, OR2H1, LDHAL6EP, TSSK2, SPPL2C, GARIN6, TPPP2,
TBC1D3P2, RNF151, NUP210P1, ADAM6, CTAGE1, FABP12, FRG2IP, ACTRT2, CHORDC2P, SPANXN5, MAGEB3, FSCB, OR51N1P, CCDC54, NSUN4, UBQLN3, ODF1, HOMER2P2, ACTL7B, GARIN3, H1-7, DNAJB8, OR6C2, GARIN1B, CPAP,
HSFX1, GARIN2, CST8, PPP1R2C, LELP1, CCDC188, CFAP144P1, SMCP, GTF2IP20, SRRM5, ACTRT1, CCL1, GOLGA6L10, HIRAP1, PAGE3, MAGEB1, GOLGA6L2, PRSS37, BPIFA3, FBXO39, GOLGA6L7, MS4A14, FNDC8, FUNDC2P2, GOLGA6L5P,
CIMAP1D, PCSK4, CYCSP39, SPZ1, DNAJC4, CCDC196, PDSS1P2, GOLGA6D, GCSHP2, NPIPB7, TBC1D3B, PRM3, ZCCHC13, BFSP2, CALR3, TSSK1B, LRRC37A9P, PRNT, GTSF1L, GOLGA6L3P, HOMER2P1, HSPE1P23, UGT2B24P, TMEM191C, SUN5,
TCP11, OR7E104P, CCDC185, SALL4P2, FNDC7, GOLGA6L22, MROH5, WT1, SPATA31A6, TPD52L3, OR11K1P, LRRIQ4, TBC1D26, SLC25A51P1, ETNK2, UBL4B, TEKT5, PGK2, IZUMO3, EVX2, HSPD1P8, SMKR1, TMEM89, LRRC37A12P, CLK2P1,
GOLGA2P6, ERLN, LRRC37A11P, TRMT5, TMCO5B, DNAAF3, GATA4, PRM1, GOLGA6L6, OR7E156P, CCDC63, CYCTP, TCP11X3P, GOLGA6C, TMEM31, NPIPB4, TNP1, GOLGA6A, ELOA2, OR52H1, KRT19P2, TMEM191A, RGPD3, UBE2DNL, NPIPB6,
CABYR, HSFY1, ACRBP, SPATA31E1, SSMEM1, ZDHHC19, ARL2BPP3, RGS22, GARIN4, GOLGA8F, HMGB4, KRT33A, SLC25A1P3, FAM238B, TBC1D3H, RNASE11, FOSL1P1, GOLGA6L4, MFAP3L, ACTL9, GGT3P, UBE2HP1, LOXHD1, CIMIP4, NDUFB10P1,
LRTM3, DRICH1, TSSK6, IQCF6, PNPT1P2, ZIM2, PRSS38, GOLGA6L17P, RAD21L1, GOLGA8T, SPATA32, STPG3, OR5BS1, TTLL8, FAM25BP, H1-9P, SPATA12, HSFY1P1, CAPZA3, AQP10, SATL1, AKNAD1, USP6, RPL13AP17, ANKRD53,
FAM81B, OR9L1P, CBY2, HCN4, MTCO1P6, AGAP13P, TSSK3, AXDND1, TMEM191B, AGPAT1, PRSS58, NR1H5P, MYH7B, RNF148, GIGYF2, ABT1P1, BOD1L2, LY6G6F, FAM186A, SPATA19, LMNTD2, TEX38, SNRPD2P2, GP6, TUBA8,
LRRC37A3, OR6X1, PFN3, NAT8B, CCDC87, SPATC1, PPBPP2, NEFHP1, TUBB1, TSKS, PTCRA, KIF28P, DDX11L2, SH3GL3, PHB1P13, TTLL6, MAP3K15, CMTM5, GOLGA8G, KSR2, TMEM26, ANKRD30BP3, ACTL7A, TAB3P1, CES5A,
CALHM5, HSFY2, PROCA1, RPL31P57, GP9, CTAGE6, LRRC37A17P, LRRC37A16P, CFAP100, SCGB1C2, CDKN2D, FAM217A, SPX, SEBOX, MARCHF10, DDX11L9, EIF4BP8, OR6R1P, SPDYE10, DCST1, TBC1D3D, LRRC71, CABP5, POLR1HASP, SRSF10P1
